inward rectifier potassium channel complex
Rattus norvegicus, Gene Ontology annotations

A protein complex which is capable of inward rectifier potassium channel activity.

Identifier: GO:1902937
Parent terms: is a voltage-gated potassium channel complex
Aspect: cellular component
Evidence codes: IEA electronic annotation; ISO sequence orthology

Genes annotated directly (2):
- Kcnj3 (potassium inwardly-rectifying channel, subfamily J, member 3): part of, IEA; ISO
- Kcnk1 (potassium two pore domain channel subfamily K member 1): part of, IEA; ISO

Genes annotated directly: part of, ISO (4):
- Kcnh2 (potassium voltage-gated channel subfamily H member 2)
- Kcnj5 (potassium inwardly-rectifying channel, subfamily J, member 5)
- Kcnj9 (potassium inwardly-rectifying channel, subfamily J, member 9)
- Kcnj6 (potassium inwardly-rectifying channel, subfamily J, member 6)
